Gene list: EBF1 22473956 ChIP-Seq LYMPHODE Mouse
Species: Mus musculus
Database: Enrichr library ChEA 2022
Study: PMID:22473956
Set type: target genes near binding peaks of a transcription factor in ChIP experiments
Resource: https://maayanlab.cloud/chea3/

Genes (1505):
Aacs, Aamp, Abca12, Abcb11, Abcb6, Abhd12, Abi1, Abi2, Abl1, Abl2, Abo, Abtb2, Acadl, Acbd3, Acbd5, Acbd6, Acbd7, Accsl, Acmsd, Acoxl, Actr1b, Actr3, Acvr1, Acvr1c, Acvr2a,
Ada, Adam23, Adamts13, Adamts4, Adamtsl2, Adcy10, Adh4, Adhfe1, Adipor1, Adnp, Adora1, Adra1d, Adra2b, Aff3, Afg2a, Agap1, Agfg1, Agps, Agxt, Ahctf1, Aif1l, Aim2, Akt3, Aldh9a1, Alg2,
Alkbh3, Alpi, Als2, Alx4, Ambra1, Angel2, Angptl1, Angptl2, Ankar, Ankmy1, Ankrd16, Ankrd23, Ankrd39, Ankrd44, Ankrd45, Ankrd50, Ankzf1, Ano7, Antxr2, Anxa5, Aox1, Ap1s3, Ap4e1, Apbb1ip, Apcs,
Api5, Apip, Aplnr, Apobec4, Aqr, Arfgef1, Arhgap1, Arhgap11a, Arhgap15, Arhgap21, Arhgap30, Arhgef4, Arid5a, Arl4c, Arl5a, Arl5b, Arl8a, Armc1, Armc3, Armc9, Arpc2, Arpc5, Asb1, Asb18, Asnsd1,
Aspm, Ass1, Astn1, Asxl1, Atf3, Atf6, Atg16l1, Atg4b, Atg9a, Atic, Atp11b, Atp1a2, Atp1a4, Atp1b1, Atp2b4, Atp6v1g3, Atp6v1h, Atp8b4, Atp9a, Atrn, Aven, Avpr1b, B3galt1, B3galt2, B3gat2,
B3gnt7, B4galt3, Bag2, Banf2, Bard1, Barhl1, Batf3, Baz2b, Bbox1, Bbs5, Bcas1, Bcl2, Bcl2l1, Bcs1l, Bdh2, Bend6, Bend7, Bhlhe22, Bhlhe23, Bivm, Blcap, Blvra, Bmf, Bmp2, Bmpr2,
Bok, Boll, Brd3, Btbd3, Btg2, Bzw1, C1ql2, C1ql3, Cab39, Cacna1b, Cacna1e, Cacna1s, Cacnb2, Cacnb4, Cacybp, Cadm3, Calb1, Calcrl, Camk1d, Camk1g, Camsap1, Capn10, Capn2, Capn3, Capn8,
Caprin1, Capzb, Carf, Casp8, Casq1, Cat, Cbln4, Ccdc121, Ccdc150, Ccdc3, Ccdc32, Ccdc34, Ccdc39, Ccdc73, Ccdc93, Ccl20, Ccnt2, Ccnyl1, Cd244a, Cd247, Cd28, Cd302, Cd34, Cd44, Cd46,
Cd48, Cd55, Cd5l, Cd82, Cd84, Cdan1, Cdc123, Cdc42bpa, Cdc73, Cdca7, Cdcp2, Cdh19, Cdh20, Cdh4, Cdh7, Cdk15, Cdk18, Cdk5r2, Cdk5rap1, Cdnf, Cds2, Celf1, Celf2, Celf3, Cenpf,
Cenpl, Cep152, Cep250, Cep350, Cercam, Cerkl, Cfc1, Cfh, Cfhr1, Cflar, Chac1, Chd6, Chgb, Chi3l1, Chit1, Chml, Chmp4b, Chn1, Chpf, Chrm4, Chrna1, Chrna4, Chrnd, Chrng, Chst1,
Chst10, Chst14, Ckap5, Clasp1, Cldn11, Clk1, Cnga3, Cnih3, Cnih4, Cnnm3, Cnnm4, Cnst, Cntln, Cntn2, Cobll1, Col11a1, Col19a1, Col24a1, Col3a1, Col4a3, Col4a4, Col5a1, Col5a2, Col9a1, Commd3,
Commd7, Commd9, Cops2, Cops5, Cops7b, Cops8, Coq10b, Cox4i2, Cox5b, Cpa3, Cpa6, Cps1, Cr1l, Crb1, Crb2, Creb1, Creg1, Creg2, Crh, Crispld1, Cryba2, Cryga, Crygb, Crygc, Crygd,
Csnk2a1, Cspp1, Csrnp3, Csrp1, Cst3, Ctcfl, Ctdsp1, Ctla4, Ctnnbl1, Ctnnd1, Ctse, Ctso, Cubn, Cul3, Cwc22, Cxcr1, Cxcr2, Cxcr4, Cxxc4, Cyb5r1, Cybrd1, Cyp20a1, Cyp24a1, Cyp27a1, Cytip,
D2hgdh, Dab1, Dab2ip, Dapl1, Dars2, Dbh, Dbi, Dcaf17, Dcaf6, Dcaf8, Dclre1c, Dcun1d1, Ddr2, Ddx18, Ddx20, Ddx59, Dedd, Cr2, Degs1, Dennd1a, Dennd1b, Des, Dgkd, Dhrs9, Dhtkd1,
Dhx35, Dhx9, Dis3l2, Dlgap4, Dlx1, Dlx2, Crp, Dnajb2, Dnajc1, Dnajc19, Dnajc24, Dnajc5b, Dner, Dnlz, Dnm1, Dnm3, Dnmt3b, Dnpep, Dock10, Dpp10, Dpp4, Dpt, Drc8, Dsel, Dsn1,
Dst, Dstyk, Dtd1, Dtl, Dtwd1, Dtymk, Dusp10, Dusp23, Dusp28, Dut, Dync1i2, Dynlrb1, Dyrk3, Dytn, Ecel1, Echdc3, Ect2, Edem3, Edf1, Edn3, Eef1b2, Eeig1, Efhc1, Efhd1, Egf,
Egfl7, Ehd4, Ehf, Ehmt1, Eif2d, Eif3j1, Eif3m, Eif4e2, Eif4g3, Eif5b, Elf3, Elf5, Elk4, Elp4, En1, Enah, Endog, Enkur, Epc2, Epha4, Ephx1, Erbb4, Ercc5, Ermn, Espnl,
Esrrg, Etnk2, Evx2, Exo1, Exosc2, Ext2, Eya1, Eya2, Eya3, F11r, F13b, F2, F5, Fabp12, Fabp5, Fahd2a, Fam107b, Fam110b, Fam117b, Fam124b, Fam135a, Fam163a, Fam163b, Fam168b, Fam171a1,
Fam171b, Fam174a, Fam178b, Fam20b, Fam72a, Fam78a, Fam78b, Fam98b, Fap, Farp2, Farsb, Fastkd2, Fat4, Fbxo28, Fbxo36, Fbxw5, Fcamr, Fcer1a, Fcgr2b, Fcrl6, Fcrla, Fermt1, Fev, Fgf2, Fgf7,
Fhl2, Fibin, Fign, Fjx1, Flrt3, Fmn2, Fmnl2, Fmo1, Fmo2, Fmo3, Fmo4, Fmod, Fn1, Fnbp1, Fnbp1l, Foxo1, Frmd4a, Frmd5, Frzb, Fshb, Fsip1, Fubp3, Fut9, Fxr1, Fzd5,
Fzd7, G0s2, G6pc2, Gad1, Gad2, Gal3st2, Galk2, Galnt13, Galnt3, Galnt5, Gapvd1, Garnl3, Gata3, Gatm, Gbx2, Gca, Gcg, Gdap1, Rgs16, Gfi1b, Gfra4, Ggta1, Ghsr, Gigyf2, Gin1,
Glb1l, Gle1, Gli2, Glrb, Glrx2, Gls, Glul, Gmppa, Gmps, Golga1, Golt1a, Gon4l, Gorab, Gorasp2, Gpa33, Gpatch2, Gpbar1, Gpc1, Gpcpd1, Gpd2, Gpr107, Gpr155, Gpr158, Gpr161, Gpr171,
Gpr176, Gpr21, Gpr25, Gpr35, Gpr37l1, Gpr39, Gpr45, Gpr52, Gpr55, Gpsm1, Grb14, Grem1, Grem2, Gsn, Gsta3, Gtf3c3, Gtf3c4, Gtf3c5, Gulp1, Hao1, Hat1, Hdac4, Hdlbp, Hecw2, Hes6,
Hey1, Hhat, Hibch, Hipk3, Hivep3, Hjurp, Hlx, Hmcn1, Hnmt, Hnrnpa3, Hnrnpu, Hoxd1, Hs6st1, Hsd11b1, Hsd17b7, Hsfy2, Hspd1, Hspe1, Htr2b, Iars2, Ica1l, Icos, Idh1, Ier5, Ier5l,
Ifi209, Ifi211, Ifih1, Ift54, Igfbp2, Igfbp5, Igsf3, Igsf8, Ihh, Ikbke, Ikzf2, Il10, Il15ra, Il17a, Il17f, Il18r1, Il18rap, Il19, Il1b, Il1f10, Il1r1, Il1r2, Il1rl1, Il1rl2, Il1rn,
Il2, Il20, Il21, Il24, Il2ra, Il7, Ildr2, Ilkap, Imp4, Inha, Inhbb, Ino80, Ino80d, Inpp1, Inpp4a, Inpp5d, Insig2, Rif1, Insm1, Ints7, Ipo9, Iqcj, Irs1, Itga4, Itga6,
Itga8, Itgav, Itgb6, Itih2, Itih5, Itln1, Itm2c, Itpka, Itpkb, Ivns1abp, Jph1, Jph2, Kcna1, Kcna4, Kcnab1, Kcnb2, Kcnc4, Kcnd3, Kcne4, Kcng1, Kcnh1, Kcnh7, Kcnip3, Kcnj13, Kcnj3,
Kcnj9, Kcnk2, Kcnmb2, Kcnq2, Kcnq5, Kcnt1, Kcnt2, Kctd18, Kctd3, Kdm5b, Kdsr, Khdrbs2, Kif14, Kif16b, Kif1a, Kif21b, Kif26b, Kif3b, Kif5c, Kifap3, Kin, Kiss1, Klf7, Klhdc8a, Klhl12,
Klhl20, Klhl30, Kmo, Kynu, Lactb2, Lamb3, Lamc1, Lamc2, Lamc3, Lancl1, Lax1, Lbr, Lcn12, Lct, Ldlrad3, Lefty1, Lefty2, Lemd1, Lgr4, Lgr6, Lgsn, Lhx2, Lhx3, Lhx4, Lhx6,
Lhx9, Lime1, Lin9, Lipt1, Lman2l, Lmbrd1, Lmo2, Lmod1, Lmx1a, Lmx1b, Lonrf2, Lpgat1, Lrrn4, Lrp1b, Lrp2, Lrp4, Lrrc4c, Lrrc52, Lrrc55, Lrrc8a, Lrrfip1, Lrrn2, Lrsam1, Ltk, Ly75,
Ly9, Ly96, Lyg1, Lyg2, Lypd1, Lypd6, Lypd6b, Lypla1, Lyplal1, Mab21l1, Mael, Mafb, Map1lc3a, Map4k4, Mapkap1, Mapkapk2, Mapre1, Marco, Mark1, Mars2, Mastl, Mbd5, Lpcat4, Mc3r, Mcm10,
Mcm3, Mcm6, Mdh1b, Mdm4, Med27, Mef2d, Meig1, Mettl13, Mettl8, Mff, Mfn1, Mfsd6, Mgat4a, Mgat5, Mgst2, Mgst3, Mitd1, Mixl1, Mkks, Mllt10, Mlph, Mmadhc, Mme, Mmp9, Mnd1,
Mogat1, Pfn2, Mpp4, Mpped2, Mpz, Mpzl1, Mr1, Mrc1, Mreg, Mrpl15, Mrpl30, Mrpl44, Mrps14, Mrps26, Mrps9, Msc, Msrb2, Mstn, Mtfr1, Mtx2, Mybl1, Mybpc3, Mybph, Myl1, Myo1b,
Nmi, Myo3a, Myo3b, Myoc, Myog, Myt1, Naa20, Nab1, Nacc2, Nat10, Nav1, Nbea, Nbeal1, Ncf2, Nck2, Nckap1, Nckap5, Ncoa2, Ncoa3, Ncs1, Ncstn, Ndst3, Ndufa10, Ndufa8, Ndufb3,
Ndufs1, Neb, Nebl, Nek2, Nek6, Nek7, Nenf, Neu2, Neu4, Neurl3, Neurod1, Nfasc, Nfkb1, Ngef, Nhej1, Nhlh1, Nif3l1, Ninl, Nkx2-4, Nlgn1, Nme7, Nmnat2, Nms, Nmt2, Nmur1,
Nnat, Nop56, Nop58, Nos1ap, Nostrin, Notch1, Notch2, Noxa1, Npas2, Npbwr1, Nphs2, Npl, Nppc, Nr4a2, Nr5a1, Nr5a2, Nr6a1, Nrarp, Nrp2, Nsun6, Ntng2, Nuak2, Nucks1, Nucleolin, Nuf2,
Nup160, Nup188, Nup214, Nup35, Nvl, Nxph2, Obsl1, Odf2, Ogfrl1, Ola1, Olah, Olfm1, Olfml2a, Olfml2b, Oprk1, Optc, Optn, Ormdl1, Osbpl6, Osgepl1, Otor, Otos, Otud1, Pak6, Pam,
Pamr1, Pank2, Pappa2, Paqr8, Pard3b, Pard6b, Parp1, Pask, Pax1, Pax3, Pax6, Pax8, Pbx1, Pbx3, Pcmtd1, Pcp4l1, Pdc, Pdcd1, Pdcl3, Pde11a, Pde1a, Pde5a, Pde6d, Pdgfc, Pdhx,
Pdk1, Pdss1, Pecr, Per2, Pex19, Pfkfb2, Pfkfb3, Pgap1, Pgrmc2, Phc2, Phf21a, Phf3, Phlda3, Phlpp1, Phyh, Pi15, Pid1, Pigc, Pigm, Pign, Pigr, Pik3c2b, Pik3ca, Pikfyve, Pip4k2a,
Pkhd1, Pkp1, Pla2g4a, Pla2g4b, Pla2r1, Plcb1, Plcb4, Plcd4, Plch1, Plcl1, Pld1, Pld5, Plekha3, Plekha6, Plekhb2, Plekhm3, Plxdc2, Plxna2, Pm20d1, Pmp2, Pms1, Pnkd, Pnpla7, Pogk, Pomt1,
Postn, Pou2f1, Pou3f3, Ppfia4, Ppig, Ppil3, Ppip5k2, Ppp1r12b, Ppp1r15b, Ppp1r16b, Ppp1r1c, Ppp1r7, Ppp2r5a, Ppp6c, Prdm11, Prdm12, Prdm14, Prdx6, Prelp, Prex1, Prex2, Prg4, Prim2, Prkag3, Prkcq,
Prkra, Prlh, Prnd, Prokr2, Prox1, Prpf18, Prpf40a, Prr5l, Prrx1, Prrx2, Psd4, Psen2, Psmb7, Psmd1, Psmd14, Psmf1, Pter, Ptf1a, Ptges, Ptgfr, Ptgis, Ptgs1, Ptgs2, Pth2r, Ptma,
Ptp4a1, Ptpn1, Ptpn14, Ptpn18, Ptpn4, Ptpra, Ptprc, Ptprj, Ptprn, Ptprt, Tns1, Qsox1, Qsox2, Qtman, R3hdm1, Rab14, Rab17, Rab23, Rab3gap1, Rab3gap2, Rabgap1, Rabgap1l, Rabif, Ralb, Ralgds,
Ralgps1, Ralgps2, Raly, Ramp1, Rapgef1, Rapgef4, Raph1, Rarres1, Rasal2, Rasgrp1, Rassf2, Rassf5, Rb1cc1, Rbbp5, Rbl1, Rbm17, Rbm18, Rbm38, Rbm43, Rbm44, Rbms1, Rc3h1, Rcn1, Rcor3, Rcsd1,
Rd3, Rdh10, Resp18, Rev1, Rftn2, Rfx8, Rgl1, Rgs1, Rgs13, Rgs18, Rgs2, Rgs20, Rgs4, Rgs5, Rgs7, Rgs8, Rhbdd1, Rims1, Ripk2, Rnasel, Rnd3, Rnf149, Rnf152, Rnf2, Rnf24,
Rnf25, Sag, Rngtt, Rnpep, Rnpepl1, Rp1, Rpe, Rpl22l1, Rpl31, Rpl37a, Rpl7, Rpp38, Rprd1b, Rprm, Rps20, Rps6kc1, Rrbp1, Rrp15, Rrs1, Rspo4, Rsu1, Rufy4, Runx1t1, Rxra, Rxrg,
Ryr3, Sack1c, Sall4, Samd7, Samhd1, Sardh, Satb2, Sccpdh, Scg2, Scly, Scn1a, Scn3a, Scn7a, Scn9a, Scrn3, Sctr, Scyl3, Sdccag8, Sdhc, Sec16a, Sec16b, Sec61a2, Sel1l2, Sele, Sell,
Selp, Sema4c, Sema6d, Sephs1, Serpinb10, Serpinb11, Serpinb12, Serpinb13, Serpinb2, Serpinb5, Serpinb7, Serpinb8, Serpinc1, Serpine2, Sertad4, Sestd1, Setd7, Setx, Sf3b1, Sfmbt2, Sft2d2, Sp5, Sgk3, Sgpp2, Sh3bp4,
Sh3glb2, Shc4, Shisa4, Sirpa, Slamf1, Slamf6, Slamf7, Slamf8, Slamf9, Slc11a1, Slc12a6, Slc16a1, Slc16a14, Slc19a2, Slc19a3, Slc1a2, Slc20a1, Slc23a2, Slc23a3, Slc24a3, Slc24a5, Slc25a25, Slc26a9, Slc2a6, Slc2a8,
Slc30a1, Slc30a10, Slc35f5, Slc38a11, Slc39a10, Slc39a12, Slc40a1, Slc41a1, Slc45a3, Slc4a10, Slc4a11, Slc4a3, Slc5a12, Slc67a2, Slc7a14, Slc9a2, Slc9a4, Slco4c1, Slco5a1, Smap1, Smarcal1, Smc2, Smg7, Smox, Smyd2,
Smyd3, Snai1, Snap25, Snapc4, Sned1, Snrpb2, Snrpe, Sntg1, Snx16, Soat1, Sord, Sox13, Sox17, Sox18, Sp100, Sp110, Sp140, Sp3, Spag16, Spata16, Spata17, Spata3, Spats2l, Spc25, Speg,
Spg11, Sphkap, Spopl, Spp2, Srgap2, Srp14, Srp9, Ssr3, Sstr4, Ssx2ip, St18, St8sia4, St8sia6, Stam, Stam2, Stat1, Stat4, Stau1, Stau2, Steap3, Stk11ip, Stk16, Stk17b, Stk25, Stk35,
Stk36, Stk39, Stmn2, Stom, Stradb, Strbp, Stx16, Stx6, Stxbp1, Sulf1, Sulf2, Sumo1, Sun5, Surf6, Susd4, Syt13, Syt14, Syt2, Syt6, Tada1, Tagln2, Tanc1, Tank, Tasp1, Tatdn3,
Tbc1d8, Tbr1, Tbx19, Tcea1, Tcfl5, Tcp11l1, Tdrd5, Teddm1a, Terf1, Tfpi, Tgfb2, Tgfbrap1, Tgif2, Tgm3, Tgm5, Thap4, Thbs1, Thnsl1, Thsd7b, Timm17a, Tiparp, Tiprl, Tlk1, Tlr5, Tm4sf20,
Tmbim1, Tmc2, Tmcc2, Tmco1, Tmeff2, Tmem131, Tmem14a, Tmem163, Tmem169, Tmem177, Tmem182, Tmem183a, Tmem185b, Tmem198, Tmem210, Tmem37, Tmem38b, Tmem63a, Tmem70, Tmem81, Tmem87b, Tmem9, Tmx4, Tnfaip6, Tnfrsf11a,
Tnfsf10, Tnfsf18, Tnfsf4, Tnn, Tnni1, Tnnt2, Tnp1, Tnr, Top1, Tor1aip1, Tor1aip2, Tor3a, Tpd52, Tpp2, Tpr, Traf1, Traf2, Traf3ip3, Traf5, Traf6, Trafd1, Trak2, Tram1, Tram2, Trdmt1,
Trim2, Trip12, Trpa1, Trpm8, Tsen15, Tsga10, Tshz2, Tsn, Tspan18, Tspan2, Tspan5, Tstd1, Ttbk2, Ttc17, Ttc21b, Ttll11, Ttll4, Ttn, Tuba4a, Tubgcp4, Twist2, Txndc9, Uap1, Ubac1, Ube2e3,
Ube2f, Ube2t, Ube2w, Ubr3, Ubxn4, Uchl5, Uck2, Ucma, Uggt1, Ugt1a1, Ugt1a10, Ugt1a5, Ugt1a9, Uhmk1, Unc50, Unc80, Upf2, Upp2, Ush2a, Usp20, Usp21, Usp37, Usp40, Usp50, Usp6nl,
Uxs1, Vamp4, Vangl2, Vash2, Vav2, Vcpip1, Vil1, Vim, Vma22, Vps4b, Vsig8, Vstm2l, Vwc2l, Wdfy1, Wdr12, Wdr26, Wdr64, Wdr75, Wdr76, Wdsub1, Wipf1, Wls, Wnt10a, Wnt6, Wt1,
Wwtr1, Xcl1, Xirp2, Xkr4, Xkr9, Xpr1, Rad51, Xrcc5, Xrn2, Yme1l1, Yod1, Zap70, Zbed6, Zbtb10, Zbtb34, Zbtb37, Zbtb41, Zbtb43, Zc3h11a, Zc3h15, Zc3h6, Zc3h8, Zcchc2, Zdbf2, Zeb2,
Zfand2b, Zfhx4, Zmynd8, Znhit6, Zranb3
